# ZNF429 (zinc finger protein 429)

Organism: Homo sapiens
Source: ChEA3 tissue library, ovary
Content: genes co-expressed with the factor in samples of this tissue

Co-expressed genes (300):
VSX2, ZNF570, RP11-81M19.1, GSX2, H2BW2, ZNF99, GSTM2, CICP5, ZNF585B, RP11-342F21.1, RP11-577N1.2, NDUFB9P1, PARP15, AGGF1P2, RP11-347J14.4, IPO7P2, MTND2P6, RP11-109N23.1, CTD-2230M5.3, CARTPT, RP11-546M4.1, CASS4, RP11-844G16.1, TYRL, SLC22A6,
CTD-2245F17.3, CCDC30, RP4-725G10.3, KRT18P4, RP11-393K19.1, OR52Z1, ZNF682, RP5-1024G6.9, RP11-466J24.1, AC017078.1, GOLGA6L3P, FCF1P9, KCNMB3P1, SDAD1P2, RP6-204F4.2, MRPL20P1, RPL23AP51, PRB3, RAX, ACTL9, RP11-471G13.2, KRT18P43, TRAV23DV6, RP5-947P14.2, FAM8A2P,
ZNF154, GSTM5P1, MTND1P36, RP11-3L10.3, RP11-467L19.8, RP11-641C17.4, BAZ2B, RPS3AP43, FAM30B, L3MBTL3, PADI6, ZNF606, KRT8P13, NEK5, NSG2, UNC79, ZNF44, ZFP30, RP11-382H24.2, AC008155.2, USP12PX, NCR1, ST13P19, TBC1D3P3, AC073465.1,
IZUMO2, RP11-95J11.1, ARL2BPP2, KCNJ6, UBQLN3, RP11-16F15.4, BNIP3P36, AMHR2, ZPR1P1, RP11-289I10.2, RP11-62C3.10, RP11-204M4.1, SHC1P2, HMGB1P7, SLC28A2, RP11-673D15.8, PLEKHA4, ELMO2P1, RPSAP16, TNFAIP8, HTR3E, RIMKLBP1, SLC9A7, RP11-19G24.1, GMEB1,
THAP9, IL5, ASB16, OR8B2, ANGEL2, HMGB3P10, RP11-742D12.1, RP11-84A14.6, B3GAT2, ZNF85, PRCD, AC005176.2, SPC25, SPP2, TYRO3, AC016716.1, MTND4P15, CPLANE1, RP11-177B4.1, POLR3C, RCC2P6, MPHOSPH8, SEPTIN4, IKZF3, RPS20P22,
ODAD1, FZD4, TERF1P1, ETNK1, HMGB3P15, ZNF849P, ETV3L, ZNF37A, DCAF13P3, PCDHB1, ZNF433, CDCA3, AGGF1P3, RP11-749H20.3, AC023128.2, RPSAP74, TRAV13-1, AC004987.10, RP11-204E4.4, RP11-311P8.2, FAM133CP, AC139103.1, SLC38A6, FARSBP1, RP11-744D14.1,
LSMEM1, NF1P12, PALB2, AC083873.4, RPL21P32, RP11-44N12.4, RPS3AP46, DGAT2L7P, TCTN1, BNIP3P29, TBC1D8B, MTCO3P17, SIRPG, PTPRVP, MTND1P34, PTPN22, DUSP16, RP3-415N12.1, CFAP54, EIF1P3, RP11-9D8.1, GMFBP1, SETP11, ZNF736P8Y, RP11-2G17.1,
INGX, RP11-317B7.2, RPL5P18, CTA-415G2.2, HIGD1C, MYL2, POU5F2, RP11-616M17.1, OR4A14P, RP11-310H4.6, RP13-93L13.1, RP11-332O19.2, THAP12P2, AC138517.6, PPATP1, AC006328.1, AC012005.2, RP11-107K17.2, CTC-563A5.4, NIFKP4, AL121657.4, RP11-5A11.2, NPM1P28, ETF1P1, ADAM32,
HNRNPA1P73, SRD5A1, TAS2R15P, TAS2R13, RP11-805L22.2, OPRD1, NEDD4, POPDC3, MTND2P40, OR7E117P, IL33R, RPL31P7, RP11-628J14.1, COX6CP8, RP11-42O15.2, DMAC2L, C9orf152, LMOD2, RP11-481A20.10, ICE2, MTA3, IPO8, RPF2P1, TNFRSF13B, RP11-474L11.5,
RP11-18B3.3, SETP22, AC005776.1, FAM86KP, RP11-365O16.5, TAS2R19, CA3, TRAPPC3L, RP11-359H18.2, BTBD10P2, ZNF595, OR4C50P, AC126544.4, RBM4B, RP11-102M11.1, CTAGE11P, OR10AD1, HSPA8P11, RP11-477J21.2, HSPA8P5, AC092106.1, TCP10L3, ZNF506, ERMN, FBXL2,
SHISA9, AC004019.10, HNRNPKP3, IL6STP1, RP11-1217F2.9, RP11-257I8.1, HNRNPCP8, WDR37, HORMAD1, RP11-320N7.1, PCDHB16, HNRNPA1P11, N4BP2, KRABD2, FSD2, ACTN3, GPX1P2, RP11-47I22.4, AP002962.1, MORC4, CASP6, WDPCP, SEL1L2, HTATSF1P1, RP11-484D2.3,
TRIM69, PABIR3, TBR1, AC124914.3, RP11-536C10.3, RP11-252O18.3, RP11-365D23.4, SCG3, RP3-405J10.5, NPM1P29, SEC24A, KIF5B, SOD2, CDK20, PGK1P2, AC079248.1, TAS2R31, NDUFAB1P1, KRT42P, TPT1P8, NOTCH2NLA, RPL21P129, RPL12P14, CTD-2542C24.14, HNRNPA1P37
